Organism: Rattus norvegicus
Source: Rat Genome Database disease ontology annotations
Evidence codes: ISO sequence orthology

Genes annotated directly (12):
- Pex1: ISO from CTD PMID:9398847
- Pex10: ISO from CTD PMID:10862081
- Pex12: ISO from CTD PMID:9090384
- Pex13: ISO from CTD PMID:10332040
- Pex14: ISO from CTD PMID:15146459
- Pex16: ISO from CTD PMID:11890679
- Pex19: ISO from CTD PMID:20683989
- Pex2: ISO from CTD PMID:10528859
- Pex26: ISO from CTD PMID:12851857
- Pex3: ISO from CTD PMID:10942428
- Pex5: ISO from ClinVar PMID:25741868
- Pex6: ISO from CTD PMID:10408779

Further genes annotated to more specific terms (21):
Abcc10, Abcd3, Cfi, Cyp27a1, Frs3, Gatad1, Hsd17b4, Il2, Mad2l1bp, Mmut, Mrps10, Nr5a1, Pex11b, Pex7, Pfkm, Phyh, Polh, Ppp2r5d, Ptcra, Scp2, Trem2

Disease: peroxisomal biogenesis disorder
A peroxisomal biogenesis disorder that has material basis in defects in PEX genes.
Identifier: DOID:0080377
Synonyms: peroxisome biogenesis disorders
Parent terms: is a peroxisomal disease
Child terms with annotated genes: peroxisome biogenesis disorder 2A (1); peroxisome biogenesis disorder 3A (1); peroxisome biogenesis disorder 4A (5); peroxisome biogenesis disorder 5A (1); peroxisome biogenesis disorder 6A (1); peroxisome biogenesis disorder 7A (1); peroxisome biogenesis disorder 8A (2); peroxisome biogenesis disorder 10A (1); peroxisome biogenesis disorder 11A (1); peroxisome biogenesis disorder 12A (1); peroxisome biogenesis disorder 13A (1); peroxisome biogenesis disorder 2B (1); Heimler syndrome 1 (4); Heimler syndrome 2 (1); peroxisome biogenesis disorder 1B (1); peroxisome biogenesis disorder 3B (2); peroxisome biogenesis disorder 4B (1); peroxisome biogenesis disorder 5B (1); peroxisome biogenesis disorder 6B (1); peroxisome biogenesis disorder 7B (1); peroxisome biogenesis disorder 8B (2); peroxisome biogenesis disorder 9B (1); peroxisome biogenesis disorder 11B (1); peroxisome biogenesis disorder 10B (1); Peroxisome Biogenesis Disorder, Complementation Group 14 (1); Peroxisome Biogenesis Disorder, Complementation Group K (1); Peroxisome Biogenesis Disorder, Complementation Group 7 (1); Zellweger syndrome (31)
